microRNA: gga-miR-1781-5p
Species: Gallus gallus
Database: miRDB v6.0
Method: targets predicted by MirTarget, scored from 50 to 100; a score above 80 is most likely real

Predicted targets, score 80 to 90 (127):
- TSLIG3B (tRNA splicing ligase complex subunit 3B)
- SULT4A1 (sulfotransferase family 4A member 1)
- ATP10B (ATPase phospholipid transporting 10B (putative))
- LOC418114 (pseudouridine-5'-phosphate glycosidase-like)
- DCDC2 (doublecortin domain containing 2)
- OSBPL6 (oxysterol binding protein like 6)
- JADE1 (jade family PHD finger 1)
- ZNF518A (zinc finger protein 518A)
- IRS4 (insulin receptor substrate 4)
- ARL4A (ADP ribosylation factor like GTPase 4A)
- SEL1L (SEL1L ERAD E3 ligase adaptor subunit)
- MFSD10 (major facilitator superfamily domain containing 10)
- RCAN2 (regulator of calcineurin 2)
- C1orf174 (C1orf174 homolog)
- KCNA6 (potassium voltage-gated channel subfamily A member 6)
- ANGEL1 (angel homolog 1)
- RAB39A (RAB39A, member RAS oncogene family)
- DLEC1 (deleted in lung and esophageal cancer 1)
- FAM110A (family with sequence similarity 110 member A)
- RABGGTB (Rab geranylgeranyltransferase beta subunit)
- ZMAT3 (zinc finger matrin-type 3)
- SYNM (synemin)
- LSM14A (LSM14A, mRNA processing body assembly factor)
- MEF2A (myocyte enhancer factor 2A)
- TBC1D8B (TBC1 domain family member 8B)
- MAN2A1 (mannosidase alpha class 2A member 1)
- TBC1D14 (TBC1 domain family member 14)
- ANKRD44 (ankyrin repeat domain 44)
- SCN8A (sodium voltage-gated channel alpha subunit 8)
- MMACHC (methylmalonic aciduria (cobalamin deficiency) cblC type, with homocystinuria)
- CRCP (CGRP receptor component)
- ALOX5AP (arachidonate 5-lipoxygenase activating protein)
- RPP38 (ribonuclease P/MRP subunit p38)
- RFX6 (regulatory factor X6)
- AKAIN1 (A-kinase anchor inhibitor 1)
- GOLIM4 (golgi integral membrane protein 4)
- LHX9 (LIM homeobox 9)
- KCTD5 (potassium channel tetramerization domain containing 5)
- MANSC4 (MANSC domain containing 4)
- SYT9 (synaptotagmin IX)
- RAP1B (RAP1B, member of RAS oncogene family)
- CKS2 (CDC28 protein kinase regulatory subunit 2)
- ACADS (acyl-CoA dehydrogenase, C-2 to C-3 short chain)
- MOB4 (MOB family member 4, phocein)
- CYP26C1 (cytochrome P450 family 26 subfamily C member 1)
- D2HGDH (D-2-hydroxyglutarate dehydrogenase)
- CENPQ (centromere protein Q)
- TRAF5 (TNF receptor associated factor 5)
- EIF3J (eukaryotic translation initiation factor 3 subunit J)
- ALDH3A2 (aldehyde dehydrogenase 3 family member A2)
- PAXBP1 (PAX3 and PAX7 binding protein 1)
- GPER1 (G protein-coupled estrogen receptor 1)
- SIPA1L2 (signal induced proliferation associated 1 like 2)
- GPATCH2L (G-patch domain containing 2 like)
- MRPS26 (mitochondrial ribosomal protein S26)
- XKR6 (XK related 6)
- CNRIP1 (cannabinoid receptor interacting protein 1)
- HNRNPAB (heterogeneous nuclear ribonucleoprotein A/B)
- PPP1R21 (protein phosphatase 1 regulatory subunit 21)
- JMJD4 (jumonji domain containing 4)
- TENT5A (terminal nucleotidyltransferase 5A)
- VPS54 (VPS54 subunit of GARP complex)
- C5orf24 (C5orf24 homolog)
- SIM2 (SIM bHLH transcription factor 2)
- KIAA1958 (KIAA1958)
- POU3F4 (POU class 3 homeobox 4)
- PRDM11 (PR/SET domain 11)
- PPP1R3A (protein phosphatase 1 regulatory subunit 3A)
- TSHZ3 (teashirt zinc finger homeobox 3)
- XAF1 (XIAP associated factor 1)
- RORA (RAR related orphan receptor A)
- ANKRD29 (ankyrin repeat domain 29)
- EDEM2 (ER degradation enhancing alpha-mannosidase like protein 2)
- PDE12 (phosphodiesterase 12)
- JAKMIP2 (janus kinase and microtubule interacting protein 2)
- MPPED1 (metallophosphoesterase domain containing 1)
- PDGFRA (platelet-derived growth factor receptor, alpha polypeptide)
- DUSP27 (dual specificity phosphatase 27 (putative))
- TSPAN6 (tetraspanin 6)
- MMADHC (methylmalonic aciduria and homocystinuria, cblD type)
- LOC693265 (CMD-4)
- EPGN (epithelial mitogen)
- CLCA2 (chloride channel accessory 2)
- MYO16 (myosin XVI)
- NMBR (neuromedin B receptor)
- KSR1 (kinase suppressor of ras 1)
- SLC1A2 (solute carrier family 1 member 2)
- PROS1 (protein S (alpha))
- CEP128 (centrosomal protein 128)
- GK5 (glycerol kinase 5 (putative))
- MTR (5-methyltetrahydrofolate-homocysteine methyltransferase)
- HMBS (hydroxymethylbilane synthase)
- CYB5R1 (cytochrome b5 reductase 1)
- EVC2 (EvC ciliary complex subunit 2)
- VLDLR (very low density lipoprotein receptor)
- SNAP29 (synaptosome associated protein 29)
- SYNPO2L (synaptopodin 2 like)
- SDC1 (syndecan 1)
- TPP2 (tripeptidyl peptidase 2)
- SPRED1 (sprouty related EVH1 domain containing 1)
- LOC769329 (ankyrin repeat domain-containing protein 40-like)
- SYNJ1 (synaptojanin 1)
- TBC1D2B (TBC1 domain family member 2B)
- C3H1ORF115 (chromosome 3 open reading frame, human C1orf115)
- PSD3 (pleckstrin and Sec7 domain containing 3)
- HCN1 (hyperpolarization activated cyclic nucleotide gated potassium channel 1)
- CYP2U1 (cytochrome P450 family 2 subfamily U member 1)
- GRIA4 (glutamate ionotropic receptor AMPA type subunit 4)
- PRKG1 (protein kinase, cGMP-dependent, type I)
- FBXW2 (F-box and WD repeat domain containing 2)
- NPAS3 (neuronal PAS domain protein 3)
- BCL6 (BCL6 transcription repressor)
- GABARAPL1 (GABA type A receptor associated protein like 1)
- SMNDC1 (survival motor neuron domain containing 1)
- CHMP6 (charged multivesicular body protein 6)
- KLF13 (Kruppel like factor 13)
- SPAG6 (sperm associated antigen 6)
- PPARA (peroxisome proliferator activated receptor alpha)
- PLCXD1 (phosphatidylinositol specific phospholipase C X domain containing 1)
- GTF2H5 (general transcription factor IIH subunit 5)
- VPS39 (VPS39 subunit of HOPS complex)
- NUDT14 (nudix hydrolase 14)
- ZNF395 (zinc finger protein 395)
- XYLT1 (xylosyltransferase 1)
- GRIN2A (glutamate ionotropic receptor NMDA type subunit 2A)
- DCBLD1 (discoidin, CUB and LCCL domain containing 1)
- TRIM14 (tripartite motif containing 14)

Predicted targets, score 90 to 100 (51):
- ARL3 (ADP ribosylation factor like GTPase 3)
- ATXN3 (ataxin 3)
- BBS5 (Bardet-Biedl syndrome 5)
- BNC2 (basonuclin 2)
- BTAF1 (B-TFIID TATA-box binding protein associated factor 1)
- C15orf62 (C15orf62 homolog)
- CDC42EP3 (CDC42 effector protein 3)
- CDH11 (cadherin 11)
- CDYL (chromodomain Y-like)
- CEP135 (centrosomal protein 135)
- CLASP1 (cytoplasmic linker associated protein 1)
- COG5 (component of oligomeric golgi complex 5)
- CTHRC1 (collagen triple helix repeat containing 1)
- EIF4ENIF1 (eukaryotic translation initiation factor 4E nuclear import factor 1)
- FBXO32 (F-box protein 32)
- GABRB3 (gamma-aminobutyric acid type A receptor beta3 subunit)
- GFM2 (G elongation factor mitochondrial 2)
- GLCCI1 (glucocorticoid induced 1)
- GPN3 (GPN-loop GTPase 3)
- HBP1 (HMG-box transcription factor 1)
- KLHL15 (kelch like protein 15)
- LGR4 (leucine rich repeat containing G protein-coupled receptor 4)
- LOC100859230 (putative cation exchanger C521.04c-like)
- LOC425623 (uncharacterized LOC425623)
- MAOA (monoamine oxidase A)
- MBNL2 (muscleblind like splicing regulator 2)
- MLLT1 (MLLT1, super elongation complex subunit)
- NR5A2 (nuclear receptor subfamily 5 group A member 2)
- NUFIP1 (NUFIP1, FMR1 interacting protein 1)
- PAWR (pro-apoptotic WT1 regulator)
- PFKP (phosphofructokinase, platelet)
- PNISR (PNN interacting serine and arginine rich protein)
- PRKDC (protein kinase, DNA-activated, catalytic polypeptide)
- RAB3C (RAB3C, member RAS oncogene family)
- RBPJ (recombination signal binding protein for immunoglobulin kappa J region)
- RHBDD1 (rhomboid domain containing 1)
- RNF32 (ring finger protein 32)
- RTF1 (RTF1 homolog, Paf1/RNA polymerase II complex component)
- RXFP1 (relaxin/insulin like family peptide receptor 1)
- SCG5 (secretogranin V)
- SLC9A7 (solute carrier family 9 member A7)
- SPG21 (spastic paraplegia 21 (autosomal recessive, Mast syndrome))
- TBC1D30 (TBC1 domain family member 30)
- TBL1XR1 (transducin beta like 1X receptor 1)
- TFDP2 (transcription factor Dp-2)
- TMEM130 (transmembrane protein 130)
- TNFRSF19 (TNF receptor superfamily member 19)
- TPPP (tubulin polymerization promoting protein)
- ZFYVE27 (zinc finger FYVE-type containing 27)
- ZNF385D (zinc finger protein 385D)
- ZRANB3 (zinc finger RANBP2-type containing 3)

Transcript models since retired from RefSeq, score 80 or more (80):
XM_015286994, XM_004946814, XM_015289832, XM_015300467, XM_004936967, XM_004944560, XM_015287450, XM_015279379, XM_015284398, XM_015279385, XM_015280203, XM_015286027, XM_015275946, XM_421038, XM_015284396, XM_015287436, XM_015296201, XM_015281059, XM_015284397, XM_015284394, XM_015281860, XM_015280558, XM_015290840, XM_015291426, XM_416445,
XM_015278065, XM_015288845, XM_015280708, XM_015278887, XM_418290, XM_015284113, NM_001012921, XM_004947578, XM_015284111, XM_015278889, XM_015280560, XM_015286992, XM_004945283, XM_015278063, XM_015282543, XM_015289942, XM_015299375, XM_015287395, XM_015294159, XM_015294047, XM_004941019, XM_015277279, XM_015278069, XM_004935074, XM_004949410,
XM_015286995, XM_015291427, XM_015284844, XM_015280557, XM_015295738, XM_015279848, XM_015278068, XM_015281400, XM_015280559, XM_015283108, XM_426077, XM_015297434, XM_415922, XM_015283757, XM_015286990, XM_004945280, XM_003642990, XM_004946813, XM_015290685, XM_015278708, XM_421879, XM_004945281, XM_015292386, XM_015296202, XM_015297435,
XM_004945282, XM_015280562, XM_015284110, XM_015278888, XM_015299376
